# PMC9279158-41588 2022 1100 MOESM3 ESM.xlsx-Supplementary Table 4-Pek KRAS Mut DOWN

Organism: Homo sapiens
Source: Enrichr library Rummagene signatures
Set type: gene sets mined from supplementary tables of open-access papers
Resource: https://rummagene.com/

Labelled down (21):
TCF21, APOD, RUNDC3B, PTN, CNST, IFITM3, SLC36A1, SMPD1, ILK, RELN, SERTAD4, GCNT2, ABI3BP, FNBP1, TRPM6, GLDN, LRRN2, FBXO32, ITGA8, IFITM2, CPEB3

Study: PMC9279158
